Organism: Homo sapiens
Source: MSigDB 2026.2.Hs, GO biological process

Members (20):
- ACTN3 (actinin alpha 3)
- ADAMTS12 (ADAM metallopeptidase with thrombospondin type 1 motif 12)
- ADAMTS7 (ADAM metallopeptidase with thrombospondin type 1 motif 7)
- BMP2 (bone morphogenetic protein 2)
- CCDC154 (coiled-coil domain containing 154)
- EBP (EBP cholestenol delta-isomerase)
- GREM1 (gremlin 1, DAN family BMP antagonist)
- IGF1 (insulin like growth factor 1)
- LEP (leptin)
- LTF (lactotransferrin)
- PHOSPHO1 (phosphoethanolamine/phosphocholine phosphatase 1)
- PLXNB1 (plexin B1)
- PTH (parathyroid hormone)
- RFLNA (refilin A)
- RFLNB (refilin B)
- RHOA (ras homolog family member A)
- RYR1 (ryanodine receptor 1)
- SEMA4D (semaphorin 4D)
- XYLT1 (xylosyltransferase 1)
- ZBTB16 (zinc finger and BTB domain containing 16)

Gene set: GOBP_OSSIFICATION_INVOLVED_IN_BONE_MATURATION
ossification involved in bone maturation
Exact source: GO:0043931
